Organism: Caenorhabditis elegans
Source: WormEnrichr library GO Cellular Component GeneRIF
Set type: genes linked to the term through PubMed papers that mention both

Genes (15):
- djr-1.1 (Glutathione-independent glyoxalase DJR-1.1)
- gas-1 (putative NADH dehydrogenase)
- nuo-6 (NADH dehydrogenase)
- phb-1 (Mitochondrial prohibitin complex protein 1)
- isp-1 (Cytochrome b-c1 complex subunit Rieske, mitochondrial)
- nuaf-1 (putative complex I intermediate-associated protein 30, mitochondrial)
- nduf-7 (putative NADH dehydrogenase)
- nuaf-3 (NADH dehydrogenase)
- nuo-1 (NADH dehydrogenase)
- pdr-1 (E3 ubiquitin-protein ligase parkin;RBR-type E3 ubiquitin transferase;Ubiquitin-like domain-containing protein)
- atf-7 (Transcription factor atf-7)
- fat-1 (Omega-3 fatty acid desaturase fat-1)
- daf-16 (Forkhead box protein O)
- pmk-3 (Mitogen-activated protein kinase pmk-3;mitogen-activated protein kinase)
- ND1 (NADH dehydrogenase subunit 1)

Gene list: mitochondrial respiratory chain complex I (GO:0005747)
